Curated Gene Ontology annotations of one organism
Evidence codes: IDA direct assay

S-methyl-5-thioadenosine phosphorylase activity (molecular function, GO:0017061)
- pgeF (Peptidoglycan editing factor PgeF): enables, IDA PMID:31978345

adenosine deaminase activity (molecular function, GO:0004000)
- pgeF: enables, IDA PMID:31978345

purine-nucleoside phosphorylase activity (molecular function, GO:0004731)
- pgeF: enables, IDA PMID:31978345

Organism: Geobacillus stearothermophilus 10
